Organism: Arabidopsis thaliana
Source: Gene Ontology annotations
Aspect: biological process
Evidence codes: IBA biological aspect of ancestor

Genes annotated directly (3):
- AT1G60080 (3'-5'-exoribonuclease family protein): involved in, IBA
- CER7 (3'-5'-exoribonuclease family protein): involved in, IBA
- RRP45a (ribonuclease PH45A): involved in, IBA

GO term: U1 snRNA 3'-end processing
Any process involved in forming the mature 3' end of a U1 snRNA molecule.
Identifier: GO:0034473
Synonyms: U1 snRNA 3' end processing
Parent terms: is a snRNA 3'-end processing
